# marrow cell

Organism: Homo sapiens
Source: Harmonizome dataset TISSUES Curated Tissue Protein Expression Evidence Scores
Set type: tissue
Association: protein-tissue associations by integrating evidence from manual literature curation
Measurement: association by literature curation

Any of the immature blood cells that develop in the bone marrow, such as those involved in hematopoiesis. (BRENDA Tissue and Enzyme Source Ontology, BTO_0001441)

Genes (670):
CXCL5, PPME1, CD226, EPB42, DCSTAMP, STIM1, MED15, HTR2A, CD58, ZNF688, CDKN2D, CD151, ZNF185, ERP44, PRDX2, ALDH1A1, PTGS1, MAPRE2, CFL1, ACTG1, NCK1, TC2N, NAPA, HSPE1, FGA,
APP, TMEM40, MAP4K4, CD2AP, JOSD2, S100A4, ARHGEF12, RGS18, CXCL9, ATP6V1E1, TSC1, CXCR4, PTPN7, ZC3HAV1, ZYX, VAPB, SCFD1, NPHS1, LIMA1, RUVBL1, C9, CLEC4D, CCL24, COASY, LYN,
TJAP1, MIF, NEU1, SRP19, RAB37, CCT2, ABCA10, MT1H, ASAP2, DSTN, LASP1, RASA3, RAB27B, SORT1, IL1B, CCT6A, IRS2, VMO1, KALRN, PIK3C2B, DTD1, COG3, RABEP1, LSM14A, EPB41,
GRAP2, F5, GSR, HPS4, EHD1, TOMM70, HBEGF, RAB31, TJP2, TPM4, IFT81, SERPINC1, ITGA2, MAP3K11, SKP1, PSMD5, ECE1, GFUS, TMEM245, ACTB, CCNY, CAVIN2, ABHD16A, TLR5, EPS15,
REPS1, CSNK2A1, THBS1, TREM1, CD300LD, MLC1, EIF4ENIF1, BAG6, CLIC4, PPP1R14A, ITGA6, ADCY6, SIGLEC1, UBE2K, HINT1, NFKBIL1, TM4SF19, CXCL1, DUSP7, AMPD2, GPR171, STXBP5, PDLIM1, FLNC, GATA1,
GIT1, ATP6V1C1, CTSA, ENDOD1, MARK2, GAS2L1, F11R, DDX18, ARHGAP1, PRR4, CAPZB, DCTN2, PLA2G4A, RAB14, ADD3, PRKAR2A, PLOD2, LYPLAL1, SBDS, TNIP3, P2RX1, CLPTM1, MAP2K2, RAB32, FGB,
NPLOC4, TLN1, EEF1G, YWHAE, CAP1, IQGAP2, ESYT1, CD44, ITGB3, LIMS1, YWHAB, PRRC2A, ANKIB1, ABCA6, NDUFA11, ATP2A3, PARG, SUGT1, EIF4G3, SNAP23, C3, SNTB1, CXCL3, KIF13B, SEC22B,
CYB5R3, MAPK14, ADRA2A, ATP8A1, HADHB, FLII, CXCL11, PSMC2, SLC6A4, CD36, TRIP10, LTBP1, BCR, DBNL, RAB11A, RUVBL2, ANKRD12, GP9, PPP1R2, NCKIPSD, BTK, LRMDA, PEAR1, TMBIM1, PTDSS2,
GLB1, SPN, EBAG9, SNORA29, PNP, VASP, CD47, DYNLRB1, YWHAQ, SRGAP3, FHL1, EIF4G1, RAB1A, SLC39A7, ACP5, SEBOX, ECH1, TPM3, HBA1, SPTB, ME2, UBE2G1, ALDOA, RARS1, LY6G6F,
JPT1, PPP1CA, ARHGAP6, NFKBIA, ABCA9, CCL17, NFKBIZ, MAPK13, CLIP1, MATK, MINK1, SCO2, CLEC10A, TUFM, CEACAM1, PPID, FARSA, GP6, RAB3GAP2, AP3D1, COXFA4L3, ARIH1, RALBP1, FGG, LILRA6,
TIMP1, PRKCB, TREML1, NRBP1, FRMD4B, DOK1, CD27, FBXL20, TBC1D5, ADD2, MSN, CGN, TMX1, RALA, SH3GL1, MAPK1, APRT, ARPC2, CLTC, RUNX1T1, OSCAR, SOAT1, UBASH3B, ZW10, CAPZA2,
TKT, CARHSP1, SERPINB1, CTIF, IFNAR2, BOLA2B, PRKCD, SEPTIN5, LY86, VWF, EMILIN1, COTL1, GAPDH, PPP1R12A, YWHAH, ARHGEF2, TAGLN2, SLC9A1, HSP90AA1, COPS3, HSP90AB1, OASL, PDCD5, HPGDS, ERO1B,
SPTBN1, ABCA7, NCK2, DDT, FKBP1A, PKM, APOA1, PRKCA, SCRN1, ACLY, PRKAB1, CLEC17A, ARPC1A, UBE2V2, PRKAR1A, SVIL, CNN2, GSTP1, HDGF, PELO, LY6E, DOCK10, MOB1A, SNX3, AP1M1,
CD9, SLAMF7, ASAH1, ADAM10, ITPKB, TMEM176B, FGD3, GP1BB, CAT, PDHA1, CAPN2, EXOC1, TYROBP, BMI1, SLC18A2, FERMT3, MYH9, RETREG2, LILRB2, SRP68, SMS, ARPC5, ANKS1A, TGFB1, PTPN12,
MPIG6B, ALB, FHOD1, LY6G6D, AGFG1, HSPB1, SIRPA, CYB5R1, SEPTIN11, RCHY1, ABI1, CYSLTR1, ETF1, FYB1, NSFL1C, UTY, HSP90B1, CTSE, CTSG, CD109, SULT1A3, TST, MT1E, SCAMP2, ZDHHC8,
STARD3NL, LCP2, CTSK, GLDC, CD68, RPS14, DIAPH1, SYNRG, YWHAZ, LITAF, NEK2, YARS1, CANX, RAN, M1AP, PRKAA1, MAVS, DAZAP2, IRF8, LILRB4, NAGK, PDE4D, PSEN1, SAMHD1, ACSS2,
HCAR2, PRMT5, VDAC1, EIF2B5, TAOK1, EIF4G2, CMTM6, FPR2, SRC, PCDHA2, FAAH, RAP1B, PCMT1, SHC2, ZFPM1, WDR1, IPO7, CTTN, C1QC, MARK3, PYGB, SUSD1, GRK2, FCAR, PTK2B,
ALAD, DNM1, GPD1, FYN, SCARF1, SEMA4D, PPIA, MTHFD1, EMILIN2, SORD, NHERF1, RAB11B, PDLIM5, CDC42EP1, PDIA3, COPB2, MAP3K5, KRT12, FLNA, SNX17, OSTF1, NCAPG, PDE4A, CD14, HLA-A,
IL6ST, SERPINB2, STX7, PGM2, GP5, CTSS, VDAC2, GBF1, CHMP2A, LILRA3, DMTN, MTDH, LANCL1, TOR2A, SEPTIN6, MAP4, SERPINA1, MYLK, RAPGEF2, AP3B1, PDLIM7, RAP2B, MYO9B, GP1BA, RC3H2,
HSPD1, PDAP1, TRPC6, TMEM109, ANXA3, DDTL, ARHGAP35, CALU, PFKL, IFI35, P4HB, TNFSF13B, RAB6A, TXNL1, PPA2, EMD, CLASP1, IL36B, GATB, GLO1, TBXAS1, NOS3, TMSB15A, PPP1CB, SYTL4,
P2RY1, TSC22D4, HUWE1, CLIP2, MAP1B, CD63, ANK1, TM9SF4, TNIK, TUBA4A, PDE3A, CARD9, ARG1, MYO18A, PPBP, DBI, ABLIM3, DNM1L, MAP3K2, DCXR, DBN1, ADD1, EIF4EBP1, TMEM258, CCT4,
MMRN1, MYCBP, DNAJC5, MYO18B, TXN, SELP, UBE4A, GNG5, EIF4H, MICALL2, YWHAG, OSBP, MAGED2, PUDP, CCL23, TFE3, RSU1, EIF5B, VPS4B, RPN2, OSBPL3, EIF2S3, BOLA2, KSR1, C1QA,
BNIP2, HTT, SLA, GMIP, ATP5PO, GSN, SKIC2, CD300E, LPIN2, TUBB1, ATP2B1, ARPC3, PCDHB16, ERBIN, DOK3, VSTM1, AHSG, PRKCSH, TTR, FCER1G, RHCE, LTC4S, MTSS1, UBA7, G6PD,
ACBD3, CCR1, DAD1, LGALS1, CTSD, EHD3, STK10, SYK, BBS1, CES1, CCRL2, LMAN1, STK39, STOM, S100A6, PTGES3, ADAM17, MPP1, CHIT1, PDCD10, PAK2, BANP, ZNF785, ACHE, SULT1A4,
SEPTIN2, RTN1, MANF, CCL22, FUOM, FBP1, TBXA2R, HBA2, USP24, ATP6V0D1, LAT, ARG2, CMPK1, HPSE, SIGLEC14, SLC66A1, MMP12, VCP, RUNX1, CASS4, PLSCR1, PGRMC1, MAP4K3, HHEX, OAS3,
BLVRB, ACTN1, CYB5A, CAMK1, CTPS1, PRDX6, KRT1, TNS1, ABCF1, ATP10D, RHOA, SYAP1, GPD2, COG5, CCR5, ARL6IP5, ATP2B4, ISL1, PSMD12, EIF3D, ASAP1, PGK1, HYOU1, SHANK3, IVD,
CCR3, CLU, PRCC, RPL26, VCL, CCDC6, SEC13, BCKDHA, TCIRG1, WAS, CDS2, PLA2G4C, ABLIM1, MAP3K7, RAP1A, PRG4, VAMP3, CERS2, PSMD11, ATL1
